chronic otitis media
Homo sapiens, Harmonizome dataset HPO Gene-Disease Associations

Chronic otitis media refers to fluid, swelling, or infection of the middle ear that does not heal and may cause permanent damage to the ear. (Human Phenotype Ontology, HP_0000389)

Link: http://compbio.charite.de/hpoweb/showterm?id=HP:0000389
Set type: phenotype
Association: gene-phenotype associations by mapping disease genes to disease phenotypes
Measurement: association by data aggregation

Genes (8):
BTK, DNAAF2, DNAI1, DNAL1, FGFR2, TAP1, TAP2, TAPBP
